Phenotype: decreased birth weight
Species: Rattus norvegicus
Database: Rat Genome Database, Mammalian Phenotype annotations
Description: reduction in average weight at birth compared to controls
Identifier: MP:0009674
Synonyms: reduced birth weight
Parent terms: is a abnormal birth weight; is a decreased birth body size

Genes whose perturbation gives this phenotype (1):
- Gad1 (glutamate decarboxylase 1): PMID:33293518
